positive regulation of synaptic transmission, dopaminergic (GO:0032226)
Homo sapiens, miEAA, GO Annotations indirect mature

microRNAs (13):
hsa-miR-124-3p, hsa-miR-1343-5p, hsa-miR-182-5p, hsa-miR-214-3p, hsa-miR-3127-3p, hsa-miR-320a-3p, hsa-miR-4640-3p, hsa-miR-484, hsa-miR-485-5p, hsa-miR-506-3p, hsa-miR-6756-3p, hsa-miR-6809-5p, hsa-miR-939-5p
